Organism: Homo sapiens
Source: Probes & Drugs

Targets (29):
- ADRA1A (adrenoceptor alpha 1A): biochemical pActivity 5.4
- ADRA2A (adrenoceptor alpha 2A): cellular pActivity 5.01
- ALDH1A1 (aldehyde dehydrogenase 1 family member A1): biochemical pActivity 4.4
- CYP1A2 (cytochrome P450 family 1 subfamily A member 2): biochemical pActivity 5.0
- CYP2C9 (cytochrome P450 family 2 subfamily C member 9): biochemical pActivity 4.29
- CYP2D6 (cytochrome P450 family 2 subfamily D member 6 (gene/pseudogene)): biochemical pActivity 5.1
- CYP3A4 (cytochrome P450 family 3 subfamily A member 4): biochemical pActivity 5.15
- DFR1: biochemical pActivity 5.3
- DHFR (dihydrofolate reductase): inhibitor; biochemical pActivity 6.36; cellular pActivity 5.78
- FOLR1 (folate receptor alpha): modulator
- HEXA (hexosaminidase subunit alpha): biochemical pActivity 4.85
- HEXB (hexosaminidase subunit beta): biochemical pActivity 4.85
- HTR1A (5-hydroxytryptamine receptor 1A): cellular pActivity 4.75
- HTR2A (5-hydroxytryptamine receptor 2A): biochemical pActivity 5.35; cellular pActivity 4.95
- HTR2B (5-hydroxytryptamine receptor 2B): cellular pActivity 4.69
- KCNH2 (potassium voltage-gated channel subfamily H member 2): biochemical pActivity 6.19
- KMT2A (lysine methyltransferase 2A): biochemical pActivity 4.85
- LMJF06.0860/LMJF_06_0860: biochemical pActivity 5.25
- LMNA (lamin A/C): biochemical pActivity 4.5
- MEN1 (menin 1): biochemical pActivity 4.85
- PDE4D (phosphodiesterase 4D): biochemical pActivity 4.92
- PF3D7_0417200: biochemical pActivity 7.34
- PTR1: biochemical pActivity 4.87; cellular pActivity 4.87
- SKA: biochemical pActivity 5.4
- SLC22A1 (solute carrier family 22 member 1): cellular pActivity 4.87
- SLC47A1 (solute carrier family 47 member 1): inhibitor; biochemical pActivity 7.1; cellular pActivity 6.84
- SLC47A2 (solute carrier family 47 member 2): inhibitor; biochemical pActivity 6.3
- SLC6A3 (solute carrier family 6 member 3): biochemical pActivity 5.66
- TP53 (tumor protein p53): biochemical pActivity 5.0

Compound: PYRIMETHAMINE
